GO0001569 patterning of blood vessels
Homo sapiens, miEAA, miRWalk GO mature

microRNAs (91):
- hsa-miR-34a-5p
- hsa-miR-615-3p
- hsa-miR-204-5p
- hsa-miR-34b-3p
- hsa-miR-532-3p
- hsa-miR-520h
- hsa-miR-20a-5p
- hsa-miR-195-5p
- hsa-miR-133a-3p
- hsa-miR-372-3p
- hsa-miR-34c-5p
- hsa-miR-126-5p
- hsa-miR-200b-3p
- hsa-miR-106b-5p
- hsa-miR-19a-3p
- hsa-miR-29b-3p
- hsa-miR-29c-3p
- hsa-miR-203a-3p
- hsa-miR-197-3p
- hsa-miR-125a-5p
- hsa-miR-181c-5p
- hsa-miR-200a-3p
- hsa-miR-18a-3p
- hsa-miR-15a-5p
- hsa-miR-148a-3p
- hsa-miR-302d-3p
- hsa-miR-424-5p
- hsa-miR-27b-3p
- hsa-miR-361-5p
- hsa-miR-130b-3p
- hsa-miR-31-5p
- hsa-miR-19b-3p
- hsa-miR-23a-3p
- hsa-miR-150-5p
- hsa-miR-1226-3p
- hsa-miR-330-3p
- hsa-miR-93-5p
- hsa-miR-20b-5p
- hsa-miR-331-3p
- hsa-miR-302b-3p
- hsa-miR-106a-5p
- hsa-miR-16-5p
- hsa-miR-126-3p
- hsa-miR-30b-5p
- hsa-miR-122-5p
- hsa-miR-21-5p
- hsa-miR-504-5p
- hsa-miR-1-3p
- hsa-miR-18a-5p
- hsa-miR-107
- hsa-miR-30a-5p
- hsa-miR-186-5p
- hsa-miR-155-5p
- hsa-miR-146a-5p
- hsa-miR-26b-5p
- hsa-miR-134-5p
- hsa-miR-320a-3p
- hsa-miR-221-3p
- hsa-miR-17-5p
- hsa-miR-224-5p
- hsa-miR-218-5p
- hsa-miR-193b-3p
- hsa-miR-125b-5p
- hsa-miR-145-5p
- hsa-miR-140-5p
- hsa-miR-101-3p
- hsa-miR-92a-3p
- hsa-miR-26a-5p
- hsa-miR-124-3p
- hsa-miR-335-5p
- hsa-miR-383-5p
- hsa-miR-147a
- hsa-miR-9-5p
- hsa-miR-199a-5p
- hsa-miR-34b-5p
- hsa-miR-324-3p
- hsa-miR-29a-3p
- hsa-miR-744-5p
- hsa-miR-205-5p
- hsa-miR-200c-3p
- hsa-miR-503-5p
- hsa-miR-100-5p
- hsa-miR-130a-3p
- hsa-miR-378a-3p
- hsa-miR-373-3p
- hsa-let-7b-5p
- hsa-miR-590-5p
- hsa-miR-214-3p
- hsa-miR-520g-3p
- hsa-miR-15b-5p
- hsa-miR-484
